# Arthralgia

Organism: Homo sapiens
Source: Human Phenotype Ontology gene annotations

Joint pain.

Genes with this phenotype in their diseases (202):
- MMP2: multicentric osteolysis, nodulosis, and arthropathy (OMIM:259600, 1/1)
- RFC2: Williams syndrome (ORPHA:904, frequent)
- HBG1: Hereditary persistence of fetal hemoglobin-sickle cell disease syndrome (ORPHA:251380, occasional)
- HLA-DQB1: celiac disease (OMIM:212750)
- SLC40A1: hemochromatosis type 4 (OMIM:606069)
- NOD2: YAO SYNDROME (OMIM:617321); Blau syndrome (ORPHA:90340, very frequent)
- KIT: Systemic mastocytosis with associated hematologic neoplasm (ORPHA:98849, occasional)
- FLNA: Melnick-Needles syndrome (OMIM:309350, 1/1)
- COL9A3: Autosomal recessive Stickler syndrome (ORPHA:250984, frequent)
- TNFRSF11B (TNF receptor superfamily member 11b): Familial calcium pyrophosphate deposition (ORPHA:1416, very frequent)
- NLRP12: familial cold autoinflammatory syndrome 2 (OMIM:611762, 9/10)
- ELN: Williams syndrome (ORPHA:904, frequent)
- STING1: STING-associated vasculopathy with onset in infancy (OMIM:615934, 2/6)
- LDLRAP1: Homozygous familial hypercholesterolemia (ORPHA:391665, occasional)
- CLIP2: Williams syndrome (ORPHA:904, frequent)
- CHST3: spondyloepiphyseal dysplasia with congenital joint dislocations (OMIM:143095); CHST3-related skeletal dysplasia (ORPHA:263463, very frequent)
- CCR6: Diffuse cutaneous systemic sclerosis (ORPHA:220393, frequent)
- NFKBIL1: rheumatoid arthritis (OMIM:180300)
- CD55: protein-losing enteropathy (OMIM:226300, 2/11)
- COL9A1: Autosomal recessive Stickler syndrome (ORPHA:250984, frequent); epiphyseal dysplasia, multiple, 6 (OMIM:614135)
- LMNB2: Acquired partial lipodystrophy (ORPHA:79087, occasional)
- COPA: autoimmune interstitial lung disease-arthritis syndrome (OMIM:616414, 5/21)
- ERCC2: Xeroderma pigmentosum (ORPHA:910, very frequent)
- ASPN: osteoarthritis susceptibility 3 (OMIM:607850)
- COL9A2: Autosomal recessive Stickler syndrome (ORPHA:250984, frequent)
- ANKRD55: Rheumatoid factor-negative polyarticular juvenile idiopathic arthritis (ORPHA:85408, frequent)
- FTL: Genetic hyperferritinemia without iron overload (ORPHA:254704, occasional)
- IGHG2: Recurrent infections associated with rare immunoglobulin isotypes deficiency (ORPHA:183675, occasional)
- LEMD3: Isolated osteopoikilosis (ORPHA:166119, occasional)
- SMAD2 (SMAD family member 2): Loeys-Dietz syndrome 6 (OMIM:619656, 7/11)
- KLRC4: Behçet disease (ORPHA:117, frequent)
- PKDCC: rhizomelic limb shortening with dysmorphic features (OMIM:618821, 1/2)
- ASXL1: Aggressive systemic mastocytosis (ORPHA:98850, frequent); Systemic mastocytosis with associated hematologic neoplasm (ORPHA:98849, occasional)
- MIF: Systemic-onset juvenile idiopathic arthritis (ORPHA:85414, very frequent)
- ABCG5: Homozygous familial hypercholesterolemia (ORPHA:391665, occasional); Sitosterolemia (ORPHA:2882, frequent)
- RRAGD: Kidney tubulopathy-dilated cardiomyopathy syndrome (ORPHA:73224, frequent)
- IL12A: Behçet disease (ORPHA:117, frequent)
- HBG2: Hereditary persistence of fetal hemoglobin-sickle cell disease syndrome (ORPHA:251380, occasional)
- HLA-DPB1: Granulomatosis with polyangiitis (ORPHA:900, very frequent)
- SAT1: Pediatric systemic lupus erythematosus (ORPHA:93552, occasional)
- HLA-DQA1: celiac disease (OMIM:212750)
- TET2: Aggressive systemic mastocytosis (ORPHA:98850, frequent); Systemic mastocytosis with associated hematologic neoplasm (ORPHA:98849, occasional)
- C4A: Behçet disease (ORPHA:117, frequent)
- CD4: Whipple disease (ORPHA:3452, very frequent)
- HPGD: Cranio-osteoarthropathy (ORPHA:1525, frequent); Isolated nail clubbing (ORPHA:217059); Pachydermoperiostosis (ORPHA:2796, frequent); 1 more
- PTH1R (parathyroid hormone 1 receptor): Eiken syndrome (ORPHA:79106, very frequent)
- COL1A1 (collagen type I alpha 1 chain): Classical Ehlers-Danlos syndrome (ORPHA:287, occasional); Arthrochalasia Ehlers-Danlos syndrome (ORPHA:1899, frequent)
- NCF1: Williams syndrome (ORPHA:904, frequent)
- MVK: hyperimmunoglobulinemia D with periodic fever (OMIM:260920, 33/50); mevalonic aciduria (OMIM:610377); Hyperimmunoglobulinemia D with periodic fever (ORPHA:343, very frequent)
- TBL2: Williams syndrome (ORPHA:904, frequent)
- ENPP1: Generalized arterial calcification of infancy (ORPHA:51608, occasional)
- IL2RB: Rheumatoid factor-negative polyarticular juvenile idiopathic arthritis (ORPHA:85408, frequent)
- CD244: rheumatoid arthritis (OMIM:180300)
- ATP7B: Wilson disease (ORPHA:905, very frequent)
- IL12B: Takayasu arteritis (ORPHA:3287, occasional)
- PTPN6 (protein tyrosine phosphatase non-receptor type 6): Sweet syndrome (ORPHA:3243, frequent)
- GTF2IRD2: Williams syndrome (ORPHA:904, frequent)
- XPA: Xeroderma pigmentosum (ORPHA:910, very frequent)
- COL11A1: Marshall syndrome (ORPHA:560, very frequent)
- CCN6: Progressive pseudorheumatoid dysplasia (ORPHA:1159, frequent)
- PLD4: Systemic Lupus Erythematosus 18 (OMIM:621369, 3/5)
- SLC12A3: Gitelman syndrome (ORPHA:358, very rare); Gitelman syndrome (OMIM:263800)
- PTPN2: Rheumatoid factor-negative polyarticular juvenile idiopathic arthritis (ORPHA:85408, frequent)
- FAS: Behçet disease (ORPHA:117, frequent)
- MEFV: autosomal recessive familial Mediterranean fever (OMIM:249100, 218/383); Sweet syndrome (ORPHA:3243, frequent); Familial Mediterranean fever (ORPHA:342, very frequent); 4 more
- IL36RN: Generalized pustular psoriasis (ORPHA:247353, obligate)
- IL2RA: Rheumatoid factor-negative polyarticular juvenile idiopathic arthritis (ORPHA:85408, frequent)
- TLR7 (toll like receptor 7): systemic lupus erythematosus 17 (OMIM:301080, 2/3)
- RNU4ATAC: Lowry-Wood syndrome (ORPHA:1824, frequent)
- OTULIN: autoinflammation, panniculitis, and dermatosis syndrome, autosomal recessive (OMIM:617099, 3/3)
- ANTXR2: hyaline fibromatosis syndrome (OMIM:228600, 4/5)
- IFNGR1: Behçet disease (ORPHA:117, frequent)
- SPP1: Pediatric systemic lupus erythematosus (ORPHA:93552, occasional)
- STAT4: Rheumatoid factor-negative polyarticular juvenile idiopathic arthritis (ORPHA:85408, frequent); Behçet disease (ORPHA:117, frequent); Pediatric systemic lupus erythematosus (ORPHA:93552, occasional)
- IRF5 (interferon regulatory factor 5): Diffuse cutaneous systemic sclerosis (ORPHA:220393, frequent)
- HBB: Beta-thalassemia major (ORPHA:231214, occasional); Unstable beta globin chain variant disease (ORPHA:231226, occasional); Hereditary persistence of fetal hemoglobin-sickle cell disease syndrome (ORPHA:251380, occasional)
- TREM2: polycystic lipomembranous osteodysplasia with sclerosing leukoencephalopathy 2 (OMIM:618193); Nasu-Hakola disease (ORPHA:2770, very frequent)
- ABCC6: Generalized arterial calcification of infancy (ORPHA:51608, occasional)
- HLA-B: Giant cell arteritis (ORPHA:397, occasional); Behçet disease (ORPHA:117, frequent); Reactive arthritis (ORPHA:29207, very frequent); 1 more
- FKBP6: Williams syndrome (ORPHA:904, frequent)
- EMILIN1: arterial tortuosity-bone fragility syndrome (OMIM:620908, 1/3)
- C1QB: C1q Deficiency 2 (OMIM:620321, 1/1)
- VCP: Spastic paraplegia-Paget disease of bone syndrome (ORPHA:329475, very frequent)
- MFN2: Multiple symmetric lipomatosis (ORPHA:2398, very frequent)
- APC (APC regulator of Wnt signaling pathway): Desmoid tumor (ORPHA:873, occasional)
- BCL11A: Hereditary persistence of fetal hemoglobin-sickle cell disease syndrome (ORPHA:251380, occasional)
- SMPD1: Niemann-Pick disease type B (OMIM:607616, 2/15)
- ERAP1: Behçet disease (ORPHA:117, frequent)
- SOST: sclerosteosis 1 (OMIM:269500, 1/1)
- DSE: Ehlers-Danlos syndrome, musculocontractural type 2 (OMIM:615539)
- IL6: Systemic-onset juvenile idiopathic arthritis (ORPHA:85414, very frequent)
- IL12A-AS1 (IL12A antisense RNA 1): Behçet disease (ORPHA:117, frequent)
- PTPN22: Giant cell arteritis (ORPHA:397, occasional); Rheumatoid factor-negative polyarticular juvenile idiopathic arthritis (ORPHA:85408, frequent); Granulomatosis with polyangiitis (ORPHA:900, very frequent)
- TYROBP: Nasu-Hakola disease (ORPHA:2770, very frequent)
- GNB2: neurodevelopmental disorder with hypotonia and dysmorphic facies (OMIM:619503, 1/1)
- TREX1: chilblain lupus 1 (OMIM:610448, 3/3)
- ARSB: mucopolysaccharidosis type 6 (OMIM:253200, 22/28)
- C1R: Ehlers-Danlos syndrome, periodontal type 1 (OMIM:130080, 10/24)
- CCR1: Behçet disease (ORPHA:117, frequent)
- XPC: Xeroderma pigmentosum (ORPHA:910, very frequent)
- P4HA2: Giant cell arteritis (ORPHA:397, occasional)
- HGD: Alkaptonuria (ORPHA:56, very frequent); alkaptonuria (OMIM:203500, 6/13)
- ERCC5: Xeroderma pigmentosum (ORPHA:910, very frequent)
- TLR4: Behçet disease (ORPHA:117, frequent)
- MAFB: multicentric carpo-tarsal osteolysis with or without nephropathy (OMIM:166300)
- TRPS1: trichorhinophalangeal syndrome type I (OMIM:190350)
- CAV1: Diffuse cutaneous systemic sclerosis (ORPHA:220393, frequent)
- COL11A2: otospondylomegaepiphyseal dysplasia, autosomal dominant (OMIM:184840, 20/20); otospondylomegaepiphyseal dysplasia, autosomal recessive (OMIM:215150); Autosomal dominant otospondylomegaepiphyseal dysplasia (ORPHA:166100, very frequent)
- CTNNB1: Desmoid tumor (ORPHA:873, occasional)
- PSMB8 (proteasome 20S subunit beta 8): proteasome-associated autoinflammatory syndrome 1 (OMIM:256040, 9/9)
- MATN3: multiple epiphyseal dysplasia type 5 (OMIM:607078)
- DDRGK1: Spondyloepimetaphyseal dysplasia, Shohat type (ORPHA:93352, frequent)
- BMP6: Symptomatic form of HFE-related hemochromatosis (ORPHA:465508, occasional); iron overload, susceptibility to (OMIM:620121, 2/8)
- TMEM270: Williams syndrome (ORPHA:904, frequent)
- GTF2IRD1: Williams syndrome (ORPHA:904, frequent)
- ADA2: deficiency of adenosine deaminase 2 (OMIM:615688, 3/9)
- F8: Moderate hemophilia A (ORPHA:169805, frequent); Severe hemophilia A (ORPHA:169802, occasional)
- KLF1: Hereditary persistence of fetal hemoglobin-sickle cell disease syndrome (ORPHA:251380, occasional)
- MYH3: Freeman-Sheldon syndrome (OMIM:193700, 2/11)
- LIMK1: Williams syndrome (ORPHA:904, frequent)
- IRF4: Whipple disease (ORPHA:3452, very frequent); immunodeficiency 131 (OMIM:621097, 1/1)
- GPR101: Acromegaly (ORPHA:963, very frequent); Chromosome Xq26.3 Duplication Syndrome (OMIM:300942, 1/12)
- HFE: Symptomatic form of HFE-related hemochromatosis (ORPHA:465508, occasional)
- PRTN3: Granulomatosis with polyangiitis (ORPHA:900, very frequent)
- COL5A2: Classical Ehlers-Danlos syndrome (ORPHA:287, occasional)
- TNXB (tenascin XB): Classical-like Ehlers-Danlos syndrome type 1 (ORPHA:230839, frequent); Ehlers-Danlos syndrome due to tenascin-X deficiency (OMIM:606408)
- IGKC: Recurrent infections associated with rare immunoglobulin isotypes deficiency (ORPHA:183675, occasional)
- KIF7: Multiple epiphyseal dysplasia-macrocephaly-facial dysmorphism syndrome (ORPHA:166024, frequent)
- LBR: Reynolds Syndrome (OMIM:613471, 1/1)
- DDB2: Xeroderma pigmentosum (ORPHA:910, very frequent)
- APOB: Homozygous familial hypercholesterolemia (ORPHA:391665, occasional)
- IRAK1: Pediatric systemic lupus erythematosus (ORPHA:93552, occasional)
- GLA: Fabry disease (ORPHA:324, very frequent)
- GTF2I: Williams syndrome (ORPHA:904, frequent)
- COL10A1 (collagen type X alpha 1 chain): Metaphyseal chondrodysplasia, Schmid type (ORPHA:174, occasional)
- SFRP4: Pyle disease (ORPHA:3005, occasional); Pyle disease (OMIM:265900)
- SRSF2: Aggressive systemic mastocytosis (ORPHA:98850, frequent); Systemic mastocytosis with associated hematologic neoplasm (ORPHA:98849, occasional)
- AP1S3: Generalized pustular psoriasis (ORPHA:247353, obligate)
- DNAJC30: Williams syndrome (ORPHA:904, frequent)
- CD247: Rheumatoid factor-negative polyarticular juvenile idiopathic arthritis (ORPHA:85408, frequent)
- CHST11: osteochondrodysplasia, brachydactyly, and overlapping malformed digits (OMIM:618167, 2/3)
- IL1RN: sterile multifocal osteomyelitis with periostitis and pustulosis (OMIM:612852)
- SEPTIN9: Neuralgic amyotrophy (ORPHA:2901, very frequent)
- IL10: rheumatoid arthritis (OMIM:180300); Behçet disease (ORPHA:117, frequent)
- POMP: proteasome-associated autoinflammatory syndrome 2 (OMIM:618048, 1/1)
- RUNX1: Aggressive systemic mastocytosis (ORPHA:98850, frequent)
- METTL27 (methyltransferase like 27): Williams syndrome (ORPHA:904, frequent)
- TNFRSF1A: TNF receptor 1-associated periodic fever syndrome (OMIM:142680, 114/183); Intermittent hydrarthrosis (ORPHA:329967, occasional); Tumor necrosis factor receptor 1 associated periodic syndrome (ORPHA:32960, occasional)
- EPOR: Primary familial and congenital erythrocytosis (ORPHA:90042, frequent)
- UBA1: VEXAS syndrome (OMIM:301054)
- BUD23: Williams syndrome (ORPHA:904, frequent)
- PCSK9: Homozygous familial hypercholesterolemia (ORPHA:391665, occasional)
- ERCC4: Xeroderma pigmentosum (ORPHA:910, very frequent)
- PLCG2: autoinflammation-PLCG2-associated antibody deficiency-immune dysregulation (OMIM:614878, 2/2)
- JAK2: Polycythemia vera (ORPHA:729, frequent)
- IL23R: Behçet disease (ORPHA:117, frequent)
- PSMB4: proteasome-associated autoinflammatory syndrome 3 (OMIM:617591)
- ANKH: Familial calcium pyrophosphate deposition (ORPHA:1416, very frequent)
- NLRC4: familial cold autoinflammatory syndrome 4 (OMIM:616115); periodic fever-infantile enterocolitis-autoinflammatory syndrome (OMIM:616050, 1/3)
- CD81: immunodeficiency, common variable, 6 (OMIM:613496, 1/1)
- CBL: Aggressive systemic mastocytosis (ORPHA:98850, frequent)
- SLC22A4: rheumatoid arthritis (OMIM:180300)
- CIITA (class II major histocompatibility complex transactivator): rheumatoid arthritis (OMIM:180300)
- LDLR: Homozygous familial hypercholesterolemia (ORPHA:391665, occasional)
- COL2A1: spondyloepiphyseal dysplasia Stanescu type (OMIM:616583, 3/3); Legg-Calvé-Perthes disease (ORPHA:2380, very frequent); Stickler syndrome type 1 (ORPHA:90653, frequent); 5 more
- CTLA4: Granulomatosis with polyangiitis (ORPHA:900, very frequent)
- C1S: Ehlers-Danlos syndrome, periodontal type 2 (OMIM:617174, 13/39)
- COMP: pseudoachondroplasia (OMIM:177170); Pseudoachondroplasia (ORPHA:750, frequent)
- STX1A (syntaxin 1A): Williams syndrome (ORPHA:904, frequent)
- GNPTG: GNPTG-mucolipidosis (OMIM:252605, 3/3)
- COL1A2: Arthrochalasia Ehlers-Danlos syndrome (ORPHA:1899, frequent)
- LPIN2 (lipin 2): Majeed syndrome (OMIM:609628, 6/6); Majeed syndrome (ORPHA:77297, very frequent)
- BAZ1B: Williams syndrome (ORPHA:904, frequent)
- EIF4H: Williams syndrome (ORPHA:904, frequent)
- NOTCH2: Hajdu-Cheney syndrome (ORPHA:955, frequent)
- PIGT: Paroxysmal Nocturnal Hemoglobinuria 2 (OMIM:615399, 1/1)
- NLRP3: autosomal dominant nonsyndromic deafness 34 (OMIM:617772); Familial cold urticaria (ORPHA:47045, occasional); Muckle-Wells syndrome (OMIM:191900, 3/3); 3 more
- ABCG8: sitosterolemia 1 (OMIM:210250); Homozygous familial hypercholesterolemia (ORPHA:391665, occasional); Sitosterolemia (ORPHA:2882, frequent)
- SLCO2A1: Pachydermoperiostosis (ORPHA:2796, frequent)
- COL5A1 (collagen type V alpha 1 chain): Classical Ehlers-Danlos syndrome (ORPHA:287, occasional)
- PLAAT3: lipodystrophy, familial partial, type 9 (OMIM:620683, 5/6)
- ASAH1: Farber disease (ORPHA:333, frequent); Farber lipogranulomatosis (OMIM:228000, 1/1)
- VPS37D: Williams syndrome (ORPHA:904, frequent)
- LACC1: Systemic-onset juvenile idiopathic arthritis (ORPHA:85414, very frequent)
- UBAC2: Behçet disease (ORPHA:117, frequent)
- IKZF2: immunodysregulation with variable immunodeficiency and autoimmunity (OMIM:621233, 1/1)
- ERCC3: Xeroderma pigmentosum (ORPHA:910, very frequent)
- TRAPPC2: Spondyloepiphyseal dysplasia tarda (ORPHA:93284, frequent); spondyloepiphyseal dysplasia tarda, X-linked (OMIM:313400)
- LMNA: Mandibuloacral dysplasia with type A lipodystrophy (ORPHA:90153, occasional)
- MSMO1: microcephaly-congenital cataract-psoriasiform dermatitis syndrome (OMIM:616834)
- AIP: Acromegaly (ORPHA:963, very frequent)
- LYN: autoinflammatory disease, systemic, with vasculitis (OMIM:620376, 2/2)
- HLA-DRB1: Giant cell arteritis (ORPHA:397, occasional); Systemic-onset juvenile idiopathic arthritis (ORPHA:85414, very frequent); Diffuse cutaneous systemic sclerosis (ORPHA:220393, frequent)
- CCN2: spondyloepimetaphyseal dysplasia, Li-Shao-Li type (OMIM:621099, 12/14); Diffuse cutaneous systemic sclerosis (ORPHA:220393, frequent)
- MLX: Takayasu arteritis (ORPHA:3287, occasional)
- PSTPIP1: PAPA syndrome (ORPHA:69126, frequent)
- UFSP2: spondyloepimetaphyseal dysplasia, di rocco type (OMIM:617974)
- SLC26A2: multiple epiphyseal dysplasia type 4 (OMIM:226900); Multiple epiphyseal dysplasia type 4 (ORPHA:93307, very frequent)
- PHEX: X-linked hypophosphatemia (ORPHA:89936, frequent); X-linked dominant hypophosphatemic rickets (OMIM:307800)
- CLCNKB: Gitelman syndrome (ORPHA:358, very rare)
- LOXL3: Autosomal recessive Stickler syndrome (ORPHA:250984, frequent)
- HLA-DPA1: Granulomatosis with polyangiitis (ORPHA:900, very frequent)

Genes in whose patients this phenotype was looked for and not seen (2):
- SLC13A1 (solute carrier family 13 member 1): hyposulfatemia with skeletal dysplasia (OMIM:621654, 0/1)
- COL6A1 (collagen type VI alpha 1 chain): Bethlem myopathy 1A (OMIM:158810, 0/1)

Further genes annotated to more specific terms (1):
- TFR2 (transferrin receptor 2)

Identifier: HP:0002829
Synonyms: Arthralgias; Joint pain
Parent terms: is a Pain
Child terms with annotated genes: Arthralgia/arthritis (3)
